Organism: Homo sapiens
Source: Harmonizome dataset NURSA Protein-Protein Interactions
Set type: interacting protein
Association: protein-protein associations by co-occurrence of proteins in complexes recovered using IP-MS
Measurement: protein complex by immuno-precipitation followed by mass spectrometry

Genes (1):
- LRRC1 (leucine rich repeat containing 1)

Gene list: CUX1
cut-like homeobox 1. The protein encoded by this gene is a member of the homeodomain family of DNA binding proteins. It may regulate gene expression, morphogenesis, and differentiation and it may also play a role in the cell cycle progession. Several alternatively spliced transcript variants encoding different isoforms have been identified.[provided by RefSeq, Feb 2011] (NCBI Entrez Gene Database, 1523)
Link: http://www.ncbi.nlm.nih.gov/gene/1523
